Organism: Homo sapiens
Source: miEAA, GO Annotations indirect mature

microRNAs (12):
hsa-miR-190a-3p, hsa-miR-223-5p, hsa-miR-297, hsa-miR-3146, hsa-miR-3924, hsa-miR-4693-3p, hsa-miR-5011-5p, hsa-miR-511-3p, hsa-miR-567, hsa-miR-574-5p, hsa-miR-675-3p, hsa-miR-6867-5p

microRNA set: detection of mechanical stimulus involved in sensory perception (GO:0050974)
